pyridoxine-dependent epilepsy
Mus musculus, Rat Genome Database disease ontology annotations

An epilepsy that is characterized by intractable seizures within the first weeks to months of life that are not controlled with antiepileptic drugs but respond both clinically and electrographically to large daily supplements of pyridoxine.

Identifier: DOID:0080768
Synonyms: EPD; PDE; pyridoxine dependency; pyridoxine dependency with seizures; pyridoxine-dependent seizures; vitamin B6-dependent seizures
Parent terms: is a autosomal recessive disease; is a early-onset epilepsy
Child terms with annotated genes: early-onset vitamin B6-dependent epilepsy 4 (1); early-onset vitamin B6-dependent epilepsy 1 (1)
Evidence codes: IAGP association of genotype and phenotype; ISO sequence orthology

Genes annotated directly (4):
- Aldh7a1 (aldehyde dehydrogenase family 7, member A1): IAGP from MouseDO; ISO from ClinVar PMID:16199547; ISO from CTD PMID:28087462
- Plpbp (pyridoxal phosphate binding protein): ISO from CTD
- Grin2a (glutamate receptor, ionotropic, NMDA2A (epsilon 1)): ISO from ClinVar PMID:25741868
- Pnkp (polynucleotide kinase 3'- phosphatase): ISO from ClinVar PMID:25741868
